Organism: Homo sapiens
Source: Harmonizome dataset NURSA Protein Complexes
Set type: protein complex
Association: protein-protein complex associations by identification of protein in complex recovered using IP-MS
Measurement: protein complex by immuno-precipitation followed by mass spectrometry

Genes (233):
FTH1, KIF11, HSP90B1, LAP3, NUDC, RPL14, FLYWCH2, POLR1G, PCBP2, RPL7A, ACTB, PCBP1, GAPDH, EIF2S1, ACTBL2, YWHAZ, FEN1, PACS1, RPL29, RCN1, HSPD1, RPL7, PUF60, KIF14, HSP90AB1,
RPL13, RPS8, CTNND1, CLASP2, HSPB1, NUP205, PRDX2, ACTL6A, RPL10, ECT2, MAGED2, SEPTIN9, RBM25, LDLRAP1, DLAT, RPS27A, YWHAE, API5, TNPO2, ANXA2, EIF4A3, RAVER1, PKP3, SCAF4, RBM17,
NOP58, RFC3, PHF8, INTS4, RPL4, HNRNPH2, PRDX1, TUBB4B, EXOSC4, ACTN4, RIF1, TPR, EIF4A1, RAD50, HSPA1B, UBR5, RPL3, RPL19, ARFGAP3, RFC1, RFC5, EIF4A2, VIM, RBM14, RRM2,
KIF23, PRPF8, ACTC1, RAD51AP1, PGK1, ELAVL1, HNRNPK, TKT, TRIM28, ALDOA, HSPA8, FUBP1, TOP2A, MAP2K1, ZC3H14, RPS4Y1, DDX5, SNRNP200, DSP, RPS4X, FN1, H1-1, RPL10A, RUVBL2, RFC2,
CNOT11, PDS5A, ZC3HAV1, XPO1, HLTF, CCT6A, HSPA6, RPL15, KIF20A, IGFBP3, TUBA1B, CKAP5, DDX39A, DDX3X, PARP1, SEPTIN7, MOB1A, MAD1L1, TARDBP, CHTOP, EEF1A2, CNOT9, KIFC1, KHDRBS1, EPRS1,
CDC42EP4, SF3A1, MYBBP1A, PGAM1, HNRNPA1, PUM1, AHCYL2, DDX52, DDB1, HSPA1L, ENO1, PDHX, DHX9, EXOSC6, RFX5, WAPL, TUBB, EFTUD2, MITD1, ARHGEF2, NUP153, NUMA1, TOP2B, TMPO, SEPTIN2,
DNM2, PKM, DHX15, CNOT1, H1-3, U2SURP, RXRB, NOP9, INF2, DDX17, CEP170, NAT10, HNRNPA2B1, RPRD2, RPL18, HSPA9, CDC6, POLDIP3, CCT3, RFC4, ANLN, HNRNPC, NOM1, NOLC1, CCT4,
DIDO1, FNBP4, CDC5L, TCOF1, HSPA5, CCT2, DDX21, SF3B1, RUVBL1, FBL, LOC100130283, GTF2I, ZNF638, GATAD2A, MATR3, DKC1, EEF1A1, EIF4G1, H1-10, HNRNPD, SOD2, CLASP1, PNO1, SLTM, RBM39,
RPS6, ANXA1, TRIP13, PPP1R10, CNOT12, RPL17P39, INTS1, GATAD2B, SET, HSP90AA1, TUBA3E, DNAJA1, TAF6, LAS1L, PWP2, PRPF40A, RAN, HNRNPU, CHD8, MKI67, RPLP0, RACGAP1, NDRG1, TOP1, NPM1,
RANGAP1, TANC1, RPL6, USO1, LMNA, RPL8, CHERP, DIAPH3

Set: BL1686 (BUB3)
